# leading edge cell differentiation (GO:0035026)

Organism: Mus musculus
Source: miEAA, GO Annotations indirect mature

microRNAs (8):
- mmu-miR-200c-3p
- mmu-miR-200b-3p
- mmu-miR-122-5p
- mmu-miR-709
- mmu-miR-125b-5p
- mmu-miR-16-5p
- mmu-miR-124-3p
- mmu-miR-138-5p
